single-stranded DNA binding
Macaca mulatta, Gene Ontology annotations

Binding to single-stranded DNA.

Identifier: GO:0003697
Synonyms: ssDNA binding
Parent terms: is a DNA binding
Child terms with annotated genes: sequence-specific single stranded DNA binding (14); DNA/DNA annealing activity (6); G-rich single-stranded DNA binding (1)
Aspect: molecular function
Evidence codes: IBA biological aspect of ancestor; IEA electronic annotation; ISS sequence or structural similarity

Genes annotated directly (4):
- MCM6 (minichromosome maintenance complex component 6): enables, IBA | contributes to, IEA
- MCM7 (minichromosome maintenance complex component 7): enables, IBA | contributes to, IEA
- HMGB2 (high mobility group box 2): enables, ISS
- MCM4 (minichromosome maintenance complex component 4): enables, IBA | contributes to, IEA

Genes annotated directly: enables, IBA (16):
A0A1D5QC84, APTX, CDC45, F7DM39, LONP1, MCM2, MCM3, MCM5, MCM8, MCM9, PCBP2, POLA1, SHOC1, SMC5, SMC6, SWSAP1

Genes annotated directly: enables, IEA (50):
SAMHD1, RAD18, HNRNPU, A0A1D5Q2R6, ERCC5, FAM111A, SMC4, PALB2, HNRNPA1, TSN, BLM, HROB, RAD23A, LRPPRC, TEN1, RAD23B, POLR2H, IGHMBP2, NABP1, FIRRM, DHX9, TOP3A, TOP1, SUB1, FUBP3,
DDX11, CRY2, RTF1, RAD52, SMC2, WDR48, SSBP3, NABP2, FBH1, STN1, XPC, POU4F1, PURB, DHX36, NEIL3, SSBP4, CDK3, REXO4, MEIOB, MMS22L, POLR3C, LOC716490, SSBP2, HLTF, SPRTN

Genes annotated directly: contributes to, IEA (6):
- JCHAIN (joining chain of multimeric IgA and IgM)
- MSH2 (mutS homolog 2)
- MSH3 (mutS homolog 3)
- MLH1 (mutL homolog 1)
- PMS2 (PMS1 homolog 2, mismatch repair system component)
- A0A5F8ADS5

Genes annotated directly: enables, IEA; IBA (4):
ERCC1, RAD51AP1, SSBP1, TWNK

Genes annotated directly: enables, IBA; IEA (15):
HMCES, RNF138, MCM10, PCBP1, RPA2, TDP1, TDP2, BRCA2, SETMAR, RAD51B, CTC1, ERCC4, RPA3, RAD51, RADX

Further genes annotated to more specific terms (13):
- A0A5F7ZUD2
- HNRNPA2B1 (heterogeneous nuclear ribonucleoprotein A2/B1)
- POT1 (protection of telomeres 1)
- RAD50 (RAD50 double strand break repair protein)
- RAD54L (RAD54 like)
- RECQL (RecQ like helicase)
- RPA1 (replication protein A1)
- SMARCAL1 (SWI/SNF related, matrix associated, actin dependent regulator of chromatin, subfamily a like 1)
- TERF1 (telomeric repeat binding factor 1)
- TERF2 (telomeric repeat binding factor 2)
- TERF2IP (TERF2 interacting protein)
- TP53 (tumor protein p53)
- ZRANB3 (zinc finger RANBP2-type containing 3)
